# ventricular septal defect

Organism: Homo sapiens
Source: Alliance of Genome Resources disease annotations
Evidence codes: IAGP association of genotype and phenotype; IDA direct assay; IEP expression pattern

A heart septal defect characterized by an opening in the interventricular septum, causing a shunt between ventricles.

Associated genes (15):
- ISL1 (ISL LIM homeobox 1): implicated, IAGP PMID:23572340; IAGP PMID:24634231
- TBX20 (T-box transcription factor 20): implicated, IDA PMID:30084275
- GATA6 (GATA binding protein 6): implicated, IAGP PMID:22407241; IAGP PMID:23020118
- MMP9 (matrix metallopeptidase 9): implicated, IDA PMID:21238444
- SALL4 (spalt like transcription factor 4): implicated, IAGP PMID:19619907
- NFATC1 (nuclear factor of activated T cells 1): implicated, IAGP PMID:21499900; IAGP PMID:23286482
- TBX1 (T-box transcription factor 1): implicated, IAGP PMID:22801995
- GATA4 (GATA binding protein 4): implicated, IAGP
- GATA5 (GATA binding protein 5): implicated, IAGP PMID:22961344
- CITED2 (Cbp/p300 interacting transactivator with ED-rich tail 2): implicated, IAGP
- EVC (EvC ciliary complex subunit 1): implicated, IAGP PMID:29257216
- NKX2-5 (NK2 homeobox 5): implicated, IAGP PMID:21165553; IAGP
- TCF21 (transcription factor 21): implicated, IAGP PMID:28346832
- IGF2 (insulin like growth factor 2): marker, IEP PMID:21238444
- NKX2-6 (NK2 homeobox 6): implicated, IAGP PMID:25380965

Further genes annotated to more specific terms (31):
- BMP10 (bone morphogenetic protein 10)
- BMP4 (bone morphogenetic protein 4)
- CCN1 (cellular communication network factor 1)
- CFC1 (cryptic, EGF-CFC family member 1)
- CFC1B (cryptic, EGF-CFC family member 1B)
- CRELD1 (CRELD disulfide isomerase 1)
- DNAH11 (dynein axonemal heavy chain 11)
- DNAH5 (dynein axonemal heavy chain 5)
- DOCK1 (dedicator of cytokinesis 1)
- ECE1 (endothelin converting enzyme 1)
- FGF8 (fibroblast growth factor 8)
- FLT4 (fms related receptor tyrosine kinase 4)
- GJA1 (gap junction protein alpha 1)
- GJA5 (gap junction protein alpha 5)
- GLYR1 (glyoxylate reductase 1 homolog)
- HEY2 (hes related family bHLH transcription factor with YRPW motif 2)
- HIRA (histone cell cycle regulator)
- IFT172 (intraflagellar transport 172)
- INVS (inversin)
- JAG1 (jagged canonical Notch ligand 1)
- MKS1 (MKS transition zone complex subunit 1)
- MTHFD1 (methylenetetrahydrofolate dehydrogenase, cyclohydrolase and formyltetrahydrofolate synthetase 1)
- MTHFR (methylenetetrahydrofolate reductase)
- NR1D2 (nuclear receptor subfamily 1 group D member 2)
- NRP1 (neuropilin 1)
- NTF3 (neurotrophin 3)
- PHC1 (polyhomeotic homolog 1)
- POPDC1 (popeye domain cAMP effector 1)
- PTPN11 (protein tyrosine phosphatase non-receptor type 11)
- SRCAP (Snf2 related CREBBP activator protein)
- ZFPM2 (zinc finger protein, FOG family member 2)

Identifier: DOID:1657
Synonyms: congenital ventricular septal defect; interventricular septal defect; intraventricular septal defect; intraventricular septal defects; ventricular heart septal defects; ventricular septal abnormality
Parent terms: is a heart septal defect
Child terms with annotated genes: atrioventricular septal defect (10); Floating-Harbor syndrome (1); double outlet right ventricle (4); tetralogy of Fallot (28)
